GO term: fungal-type cell wall organization
Species: Candida tropicalis MYA-3404
Database: Gene Ontology annotations
Description: A process that is carried out at the cellular level which results in the assembly, arrangement of constituent parts, or disassembly of the fungal-type cell wall.
Identifier: GO:0031505
Parent terms: is a cell wall organization; is a fungal-type cell wall organization or biogenesis
Child terms with annotated genes: fungal-type cell wall assembly (7)
Aspect: biological process
Evidence codes: IEA electronic annotation

Genes annotated directly: acts upstream of or within, IEA (105):
PGA4, CMK1, RCA1, SNF7, CTRG_00478, CAS5, SAP10, URA3, SLK19, IRS4, SSN8, PGA13, CDC10, HAC1, CST20, GCN5, SAP9, CNB1, VPS28, PGA26, CAS4, HST7, INP51, KRE9, SOG2,
SIM1, CWT1, CEK1, MNT1, FGR41, SEC20, CRH11, CTRG_00350, CTRG_02226, MNN9, ECM25, PMI1, CTRG_01910, CPH1, XOG1, PHR2, KRE5, CMP1, MNT2, CMK2, MKC1, PMT1, DFG5, SUR7, ARP2,
PGA59, PGA62, SKN2, CTRG_01231, UTR2, CTRG_01915, SSR1, APM4, RLM1, CTRG_00131, RHD3, CBK1, SSK1, BGL2, PIR1, CRH12, PMR1, CTRG_01741, PKC1, SUN41, MYO5, ACE2, CHS3, PBS2, RCK2,
PDE2, ADA2, HOG1, PFY1, CRZ1, ABG1, KRE6, CHT3, KIC1, MID1, VAN1, CTRG_04661, HYM1, SKN1, DCK1, PMT4, PHR1, RVS161, RVS167, PIR32, SSU81, CTRG_03450, TPK1, LMO1, MSB2,
RHB1, CTRG_00477, PGA1, RAC1, MOB2

Further genes annotated to more specific terms (6):
- CTRG_00085 (ERMES complex subunit)
- CTRG_04850 (ERMES complex subunit)
- HHF1 (histone)
- HHT21 (Hht21p)
- MDM10 (Mdm10p)
- MDM34 (ERMES complex subunit)
